renal hypomagnesemia 4
Homo sapiens, Alliance of Genome Resources disease annotations

A hypomagnesemia characterized by isolated hypomagnesemia due to renal loss with normal serum calcium levels and urinary calcium excretion that has material basis in homozygous mutation in the EGF gene on chromosome 4q25.

Identifier: DOID:0060882
Synonyms: EGF-RELATED CONDITION; HOMG4; normocalciuric renal hypomagnesemia
Parent terms: is a primary hypomagnesemia; is a renal tubular transport disease
Evidence codes: IAGP association of genotype and phenotype

Associated genes (1):
- EGF (epidermal growth factor): implicated, IAGP
